GO term: nucleosome array spacer activity
Species: Pseudomonas aeruginosa PAO1
Database: Gene Ontology annotations
Description: A histone octamer slider activity that spaces nucleosomes along chromosomal DNA. This activity is involved in assembling chromatin in uniform nucleosome arrays to regulate transcription by RNA polymerases I, II, and III, as well as DNA replication, recombination and repair.
Identifier: GO:0140750
Synonyms: nucleosome array spacing activity
Parent terms: is a histone octamer slider activity
Aspect: molecular function
Evidence codes: IBA biological aspect of ancestor

Genes annotated directly (2):
- PA0799 (helicase): enables, IBA
- PA3308 (RNA polymerase-associated protein RapA): enables, IBA
